# protein localization to Golgi membrane

Organism: Bos taurus
Source: Gene Ontology annotations
Aspect: biological process
Evidence codes: IBA biological aspect of ancestor; IEA electronic annotation; ISS sequence or structural similarity

A process in which a protein is transported to, or maintained in, a location within a Golgi membrane.

Genes annotated directly (4):
- ARL5A (ADP ribosylation factor like GTPase 5A): involved in, IBA; IEA
- ARL5B (ADP ribosylation factor like GTPase 5B): involved in, IEA
- RAB6A (RAB6A, member RAS oncogene family): involved in, IBA; IEA
- RAB6B (RAB6B, member RAS oncogene family): involved in, ISS

Identifier: GO:1903292
Synonyms: protein localisation in Golgi membrane; protein localisation to Golgi membrane; protein localization in Golgi membrane
Parent terms: is a protein localization to Golgi apparatus; is a protein localization to membrane
